baicalin
Homo sapiens, Harmonizome dataset CTD Gene-Chemical Interactions

The glycosyloxyflavone which is the 7-O-glucuronide of baicalein. (Chemical Entities of Biological Interest Ontology, CHEBI_2981)

Link: http://ctdbase.org/detail.go?type=chem&acc=C038044
Set type: chemical
Association: gene-chemical associations by manual literature curation
Measurement: association by literature curation

Genes (22):
PKM, NOS2, GPT, MYD88, NFKBIA, NOTCH1, AHR, TGFB1, GOT1, PTGS2, ALOX5, RELA, IL6, TP53, TLR4, HMOX1, PPARG, ATF2, CCNA2, TNF, BAX, CCND1
